Disease: autoimmune lymphoproliferative syndrome type 2B
Species: Rattus norvegicus
Database: Rat Genome Database disease ontology annotations
Description: An autoimmune lymphoproliferative syndrome that has material basis in homozygous mutation in the CASP8 gene on chromosome 2q33.
Identifier: DOID:0110116
Synonyms: ALPS2B; ALPS with recurrent viral infections; autoimmune lymphoproliferative syndrome type 2B (ALPS2B); autoimmune lymphoproliferative syndrome, type IIB; autoimmune lymphoproliferative syndrome with recurrent viral infections; caspase 8 deficiencies
Parent terms: is a autosomal recessive disease; is a autoimmune lymphoproliferative syndrome
Evidence codes: ISO sequence orthology; ISS sequence or structural similarity

Genes annotated directly (1):
- Casp8 (caspase 8): ISO from OMIM; ISO from ClinVar PMID:12353035; ISS from MouseDO
